PMC2927346__F1
Homo sapiens, Harmonizome dataset PFOCR Pathway Figure Associations 2023

Irinotecan pharmacogenomics (Pathway Figure Optical Character Recognition, )

Study: PMC2927346
Link: https://pfocr.wikipathways.org/figures/PMC2927346__F1.html
Set type: pathway

Genes (10):
TDP1, BCHE, XRCC1, ABCB1, CES2, CES1, ABCG2, NFKB1, ABCC2, TOP1
